Cell type: Monocyte, Undefined, Acute Myeloid Leukemia
Species: Homo sapiens
Database: CellMarker 2.0
Cell Ontology: CL:0000576
Papers: Constitutively active GSK3β as a means to bolster dendritic cell functionality in the face of tumour-mediated immune suppression. Oncoimmunology 2019 (PMID 31646076) | Acute Myeloid Leukemia iPSCs Reveal a Role for RUNX1 in the Maintenance of Human Leukemia Stem Cells. Cell reports 2020 (PMID 32492433)
Tissue: Undefined
Condition: Acute Myeloid Leukemia

Marker genes (2):
- FCN1 (ficolin 1): experiment (PMID 32492433)
- CD14 (CD14 molecule): experiment (PMID 31646076, 32492433)
